# GO0015175 neutral amino acid transmembrane transporter activity

Organism: Homo sapiens
Source: miEAA, miRWalk GO mature

microRNAs (28):
hsa-miR-218-5p, hsa-miR-27b-3p, hsa-miR-335-5p, hsa-miR-34a-5p, hsa-miR-320d, hsa-miR-1260b, hsa-miR-30a-5p, hsa-miR-26b-5p, hsa-miR-125a-5p, hsa-miR-671-5p, hsa-miR-155-5p, hsa-miR-16-5p, hsa-miR-484, hsa-miR-10a-5p, hsa-miR-1226-3p, hsa-miR-126-3p, hsa-miR-92a-3p, hsa-miR-758-3p, hsa-miR-324-3p, hsa-miR-296-3p, hsa-miR-15b-5p, hsa-miR-331-3p, hsa-miR-7-5p, hsa-let-7b-5p, hsa-miR-626,
hsa-miR-148b-3p, hsa-miR-877-3p, hsa-miR-193b-3p
